temperature induced dauer formation variant
Caenorhabditis elegans, WormBase phenotype annotations

Animals exhibit variations in the entry into the dauer stage when exposed to temperatures that induce dauer formation in control animals. In C. elegans, many Daf-c animals enter dauer at 25C, whereas Hid animals enter dauer at 27C.

Identifier: WBPhenotype:0000639
Parent terms: is a organism temperature response variant; is a dauer induction variant
Child terms with annotated genes: temperature induced dauer formation increased (5); temperature induced dauer formation defective (2)

Genes whose perturbation gives this phenotype (1):
- egl-4 (cGMP-dependent protein kinase;cGMP-dependent protein kinase egl-4): (allele) WBPaper00004310

Further genes annotated to more specific terms (7):
akt-1, cdh-12, daf-12, eak-3, gck-2, rict-1, vab-1
